Organism: Homo sapiens
Source: ChEA3 tissue library, fibroblast
Content: genes co-expressed with the factor in samples of this tissue

Co-expressed genes (300):
TBC1D20, PRG2, MTHFR, HGSNAT, CCNP, ZNF704, AGPAT4, LAG3, EEF1DP3, POLR2M, UROS, MTND2P24, ZBP1, LSAMP, RP11-1109M24.13, PNISR, WDR7, NPAP1P2, RP4-796I17.5, KREMEN1, AC113404.1, L3MBTL4, CD38, APEX2, LAMC3,
MTCO1P53, ZNF316, DGCR8, PHF12, RP11-542C16.2, NEDD8-MDP1, CTD-2528L19.3, SIN3B, F8A1, UPB1, PLA2G6, POLR3K, ZNF587B, PRKCZ, ZNF577, SYT17, RHBG, FHIP2A, WDR59, RADIL, GALNT9, KLF5, BIVM, VAX1, LAX1,
WRNIP1, RP11-574E24.3, RSPO1, HIC1, ATP2B2, KIAA1614, ZBTB4, NFATC4, SLC37A3, NAP1L6P, PITPNM1, NBL1, GASK1B, THRA, GOLGA8B, RNF187, HLA-A, ZNF101, CALM1, ZNF575, ZSWIM8, RUSC1, ANG, SLC9A4, HEATR4,
HIVEP2, NR1D1, SLC25A41, CCZ1B, PPP1R9B, HES2, HNF4G, FKBP8, AFF4, NUMBL, TBX19, RP11-820K3.3, CHST11, EVI5L, CREG1, DDX24, MFN2, TET2, NICN1, SH3GL1, ZBTB7B, KCNT1, PSAP, KRTAP5-2, SPTBN1,
GNB1, LRP3, LAMA4, CRY2, HR, SBF1, SERBP1P1, ZNF609, APBB1, ASCC3, TOX3, PSMB7, HLA-B, EXOC4, ROBO1, DENND4C, FYB2, PALM, RARB, TBC1D9, MYO1B, JUN, MAP3K10, LRTM2, DUSP8,
IRF2BP1, HEPH, PDZRN3, CLDN19, MLLT6, ANK2, PACS2, CALM3, MXI1, ITPR1, SH3PXD2B, SMCR8, GRINA, DNAAF10, SSX5, ATF4, CPE, COQ4, DUSP26, SPIRE1, UBAP1, KDM5C, TMEM259, MAGEA10, ZER1,
ZBTB22, ZNF777, DNAJC12, FYN, GDI1, SYT11, NSMF, PNPLA2, PIK3R2, PIP4K2B, SNPH, EFCAB5, LAMP1, SLC23A2, TAPT1, GNAS, DOCK8-AS1, GTPBP1, SLC15A3, TMEM100, RAD23B, EPB41L3, DTX3, ARF3, YBX1,
NUDT6, PIK3R1, MAPK3, SUGP2, UBQLN1, SLC22A17, FAM13C, DVL3, NCOA1, SLC41A1, BCL2L1, NRSN1, WDR82, PINK1, SUPT5H, TMEM250, EIF4H, UBE2H, KIDINS220, EPB41L1, TUBB4A, FANCE, IP6K1, SLC35G5, CLCN4,
ST3GAL4, ABR, GPNMB, ARL8A, SPTAN1, FAM168A, SENP3, ARHGAP20, ADD1, KIFC2, ATRN, GBF1, NBR1, SGSM3, ABHD17A, AC009336.19, PGF, MAPRE3, MAP4K4, HLA-C, SIK3, PEX16, XPR1, COL3A1, PDE4DIP,
RORA, MEF2D, MXRA7, NRXN2, RNF40, MAFG, RCAN2, RUFY3, SNX1, BBC3, SNRK, C19orf47, SCARB2, ANKRD17, UBC, KBTBD11, SAMD4B, ATP9A, RALGDS, PTPRA, FOXK1, FZD1, HCG4, FBXW11, PPRC1,
PATL1, DCAF8, FBXL21P, TMEM63B, SNAP25, HERC1, CYFIP2, ASH1L, ARHGAP35, GRK2, B3GALT5, BICRA, TCF20, REPS1, TOM1L2, CLPTM1, METRNL, TMEM127, SBF2, TNRC6A, HTRA1, SLC22A23, ABCD2, PI4KA, VSTM2L,
DLX1, DCLK1, RRAGD, CDR1, ERICH3, RARA, FLYWCH1, ZBTB7A, HLF, TBKBP1, TADA3, TESC, YWHAG, ISLR, OTUD5, PARP10, SLC66A2, FAM53B, MTCL3, CASQ1, ARCN1, SNAP91, EN1, CRYGS, ARHGEF12

Transcription factor: MAX (MYC associated transcriptional regulator X)
